Organism: Homo sapiens
Source: Gene Ontology annotations
Aspect: biological process
Evidence codes: IEP expression pattern; ISS sequence or structural similarity; NAS non-traceable author statement

Genes annotated directly (4):
- ACE2 (angiotensin converting enzyme 2): involved in, NAS PMID:33737693
- FURIN (furin, paired basic amino acid cleaving enzyme): involved in, IEP PMID:8940009
- PCSK5 (proprotein convertase subtilisin/kexin type 5): involved in, IEP PMID:8940009; ISS PMID:8940009
- SLC6A19 (solute carrier family 6 member 19): involved in, NAS PMID:33737693

Further genes annotated to more specific terms (132):
TYRO3, CHMP1A, LRSAM1, MVB12A, ZNF502, ITGAV, PIKFYVE, VPS37C, PPID, CLEC4M, CHMP4A, CHMP4BP1, RAB1B, SMPD1, AVPR1B, MYH10, CXCR4, PC, RNASEK, DDB1, ICAM1, CHMP4B, NECTIN2, CTSL, LRP1,
CHMP2A, PLSCR1, DEK, ARL8B, CD81, ITCH, SLC7A1, ILF3, NECTIN1, LRP4, TPCN2, VPS37A, DPP4, DDX6, VLDLR, PCBP2, VPS4A, LAMTOR5, SRC, PVR, CTBP2, CHMP6, VPS28, KPNA2, SLC20A2,
GAS6, CLEC4G, HYAL2, CLDN9, VCP, SLAMF1, JPT2, CTBP1, CBL, CHMP4C, PHB1, MVB12B, CCL2, NMT2, RAB1A, GPR15, CR2, VPS37B, CAV1, BICD1, CD209, PDCD6IP, ITGB3, APOE, EPS15,
SIGLEC1, CHMP7, SLC3A2, SIVA1, ZNF639, NECTIN4, AVP, CTSB, LRRC15, PPIA, CCR5, CHMP2B, SMARCB1, WWP2, VAPB, KPNA6, BSG, CLDN1, NFIA, INSR, VAMP8, WWP1, NECTIN3, TPCN1, HAVCR1,
CLDN6, VAPA, CHMP5, CXCR6, AXL, CD4, VPS4B, USP6NL, DAG1, RAB43, AGTR1, SPCS1, RAB7A, TSG101, TBC1D20, NEDD4, CLEC5A, RAB1C, CD55, PCBP1, MYH9, HSP90AB1, TMPRSS2, CHMP1B, NRP1,
NPC1, VPS37D, CAV2, PCBP3, CHMP3, XPR1, GRK2

GO term: viral life cycle
A set of processes which all viruses follow to ensure survival; includes attachment and entry of the virus particle, decoding of genome information, translation of viral mRNA by host ribosomes, genome replication, and assembly and release of viral particles containing the genome.
Identifier: GO:0019058
Parent terms: is a viral process
Child terms with annotated genes: virion attachment to host cell (10); virion assembly (36); virus maturation (2); viral release from host cell (26); viral genome replication (16); symbiont entry into host cell (70); intracellular transport of virus (5)
